Organism: Drosophila melanogaster
Source: Gene Ontology annotations
Aspect: biological process
Evidence codes: IDA direct assay; IMP mutant phenotype

Genes annotated directly (1):
- rasp (rasp): involved in, IMP PMID:11486055; IDA PMID:11509241; IDA PMID:11861468

GO term: N-terminal peptidyl-L-cysteine N-palmitoylation
The covalent attachment of a palmitoyl group to a nitrogen (N) atom in an N-terminal cysteine residue to form N-palmitoyl-L-cysteine.
Identifier: GO:0018009
Parent terms: is a N-terminal protein palmitoylation
